Tfap2c (transcription factor AP-2, gamma) (part 7 of 8)
Mus musculus, UniBind robust binding sites

Method: ChIP-seq peaks with a well-placed motif match, within 1000 bases of a transcription start site; from most of the collection's experiments

Genes with a site, most supported first, continued:
Evc, Evc2, Stk32b, Cytl1, Gm20052, Stx18, Gm42858, Nsg1, Zbtb49, Lyar, Tmem128, Otop1, Drd5, Wdr1, Zfp518b, Hs3st1, Nkx3-2, ENSMUSG00000107259, ENSMUSG00000106813, Gm7854, Gm43020, Gm42555, Bst1, Cd38, ENSMUSG00000104923,
Ldb2, Qdpr, Fam184b, 9630001P10Rik, Ncapg, 1600023N17Rik, Slit2, ENSMUSG00000029089, Kcnip4, ENSMUSG00000083477, Sod3, Ccdc149, Lgi2, Gm5866, 8030423F21Rik, Sepsecs, Pi4k2b, Zcchc4, Anapc4, ENSMUSG00000105054, Gm23532, 5033403H07Rik, Cckar, Tbc1d19, Stim2,
ENSMUSG00000083902, Pcdh7, 4932441J04Rik, Gm23331, Nwd2, Gm15819, Gm43840, 5830416I19Rik, ENSMUSG00000083435, Gm3716, Klhl5, Wdr19, Lias, Rpl9, Smim14, Gm43552, ENSMUSG00000107195, Gm43769, 9130230L23Rik, Gm22929, Gm43772, Nsun7, Gm43795, Apbb2, Uchl1,
Uchl1os, Gm43281, Gm43282, Phox2b, Tmem33, Gm40314, Slc30a9, ENSMUSG00000106832, C330024D21Rik, Shisa3, ENSMUSG00000106947, Atp8a1, Gm5108, Gm21905, Gm43229, Kctd8, ENSMUSG00000093129, ENSMUSG00000043484, Guf1, ENSMUSG00000107291, Gnpda2, Gabra2, Gabra4, Commd8, Atp10d,
Corin, Nfxl1, Zar1, Slc10a4-ps, Nipal1, Tec, Gm10135, Slc10a4, Zar1-ps, Fryl, Ociad1, Ociad2, ENSMUSG00000107272, Cwh43, Gm15653, Spata18, ENSMUSG00000086234, Usp46, Snora26, Dancr, Gm43416, ENSMUSG00000106735, Gm15981, Scfd2, Fip1l1,
ENSMUSG00000085657, Chic2, Gsx2, Mir7025, Kit, ENSMUSG00000107061, Gm28865, Kdr, Srd5a3, Tmem165, Pdcl2, 4930432L08Rik, Nmu, Exoc1l, Exoc1, Cracd, ENSMUSG00000103529, ENSMUSG00000072852, Srp72, Arl9, Spmap2l, ENSMUSG00000106783, Spink2, Mir5098, Polr2b,
Noa1, Igfbp7, Gm34728, ENSMUSG00000047652, ENSMUSG00000044058, Adgrl3, ENSMUSG00000104537, Gm4866, Hmgn2-ps1, Epha5, Gm43532, Cenpc1, Gm43056, Ythdc1, Gm42794, Gm7337, Gm7709, Utp3, Grsf1, Mob1b, Dck, Mkrn1-ps1, Slc4a4, Npffr2, Adamts3,
Gm9958, Ankrd17, Rassf6, Cxcl5, Pf4, Cxcl3, Cxcl1, Cxcl2, Ereg, Gm19610, Areg, Btc, ENSMUSG00000107261, ENSMUSG00000106917, Rchy1, Thap6, G3bp2, Gm25290, Gm43040, Ppef2, Sdad1, Art3, ENSMUSG00000088777, Mir6415, Fam47e,
Stbd1, Gm43173, Gm43681, Ccng2, ENSMUSG00000053208, ENSMUSG00000107092, Mrpl1, Paqr3, ENSMUSG00000067161, Naa11, ENSMUSG00000097516, Antxr2, Gm42759, Prdm8, Fgf5, Cfap299, Bmp3, Prkg2, Gm43249, ENSMUSG00000084445, ENSMUSG00000085915, Cops4, Coq2, Hpse, Mrps18c,
Helq, Gm43511, ENSMUSG00000087611, Gm43272, Wdfy3, ENSMUSG00000106492, Gm42933, Gm42932, Arhgap24, 1700021F02Rik, Ptpn13, 1700016H13Rik, Klhl8, Hsd17b13, Hsd17b11, Dmp1, Pkd2, Thoc2l, Gm43856, Abcg3, ENSMUSG00000106392, Lrrc8b, Lrrc8c, ENSMUSG00000085771, Gm43818,
ENSMUSG00000105600, Gm32973, Barhl2, Gm26872, ENSMUSG00000099061, Gm29464, Zfp644, Gm28039, Tgfbr3, Brdt, Ephx4, Gm42902, Btbd8, ENSMUSG00000089628, Gm42669, 1700028K03Rik, Glmn, Rpap2, Gm26692, ENSMUSG00000105421, Gfi1, Ube2d2b, Rpl5, Dipk1a, Gm9850,
Mtf2, Gm7118, ENSMUSG00000072769, Tmem271rt, Atp5me, ENSMUSG00000118523, Slc49a3, Pcgf3, Cplx1, Tmem175, Gak, Dgkq, Rnf212, Gm5871, Gm18555, ENSMUSG00000106028, Zfp1007, ENSMUSG00000049477, A430073D23Rik, Gm15446, Zfp932, ENSMUSG00000097863, Gtpbp6, Chfr, Golga3,
ENSMUSG00000086247, Ankle2, ENSMUSG00000104970, Pgam5, P2rx2, Gm42596, Galnt9, Ddx51, Noc4l, Mir7026, ENSMUSG00000095178, ENSMUSG00000096238, Pus1, Gm15989, Gm42778, Gm15988, Gm43676, Mn1, C130026L21Rik, Gm16019, ENSMUSG00000098599, Miat, ENSMUSG00000099010, Cryba4, Srrd,
Hps4, Ccdc121rt3, ENSMUSG00000093637, Asphd2, Sez6l, ENSMUSG00000105735, Myo18b, Grk3, Crybb2, 2900026A02Rik, Gm42161, Sgsm1, Gm43353, Mir7229, Aym1, Wscd2, ENSMUSG00000085713, Cmklr1, Sart3, Iscu, Gm42797, Dao, Svop, Usp30, Ung,
Foxn4, Myo1h, ENSMUSG00000086302, Fam222a, Trpv4, Gltp, Tchp, Ankrd13a, 4930515G01Rik, Ywhaq-ps2, Gm13823, Oasl1, Gm13822, 2210016L21Rik, Hnf1a, Sppl3, Gm13827, Gm10401, Rpl37rt, Unc119b, Mlec, Cabp1, Pop5, Rnf10, Coq5,
Triap1, Gatc, Gm13832, Msi1, Gm43231, ENSMUSG00000094377, ENSMUSG00000096243, Pxn, Rplp0, Mir7029, Rab35, 1110006O24Rik, Cit, Gm42471, Prkab1, Tmem233, C330018A13Rik, Ccdc60, Gm13838, Srrm4, Gm42853, ENSMUSG00000107237, ENSMUSG00000041512, ENSMUSG00000107327, Suds3,
ENSMUSG00000086047, Taok3, Gm43637, Gm3786, Gm15727, Rfc5, ENSMUSG00000086075, Ksr2, Nos1, Tesc, Gm42545, Gm9754, Fbxw8, Spring1, Rnft2, Gm30657, Med13l, Gm43788, Gm43274, ENSMUSG00000085708, Tbx3os1, Gm5563, Tbx5, Rbm19, Lhx5,
Lhx5as1, Sds, Gm15690, Ddx54, Rita1, Gm43579, Gm15749, Dtx1, Gm43068, Oas2, Oas1c, Oas1b, Oas1h, Rph3a, Trafd1, Gm42020, Gm15546, Aldh2, Gm42879, Acad10, Brap, Mir7031, Hvcn1, Gm15481, Tctn1,
Pptc7, Arpc3, Anapc7, Gm15846, Atp2a2, Ift81, P2rx7, Gm10064, Rnf34, A930024E05Rik, Orai1, ENSMUSG00000106555, Rhof, Setd1b, Hpd, Psmd9, Cfap251, Bcl7a, ENSMUSG00000087336, Gm23458, Lrrc43, Gm15751, Diablo, Gm49027, Gm43133,
Vps33a, Kntc1, Rsrc2, Hcar1, Ccdc62, Hip1r, Mir7032, Vps37b, ENSMUSG00000106261, Gm43661, Ogfod2, ENSMUSG00000085433, Pitpnm2os2, Pitpnm2os1, Cdk2ap1, Rilpl2, Snrnp35, Tmed2, Gtf2h3, Eif2b1, Tctn2, Atp6v0a2, Dnah10, ENSMUSG00000106082, Gm43777,
Rflna, Gm32585, Dhx37, Aacs, Tmem132b, ENSMUSG00000105189, Tmem132c, Gm42980, Glt1d1, Tmem132d, Piwil1, ENSMUSG00000105483, ENSMUSG00000105271, Gm42871, Rimbp2, Adgrd1, Sfswap, ENSMUSG00000104873, Zfp11, Cct6a, Sumf2, Chchd2, Nupr2, Vkorc1l1, Gusb,
Kctd7, Tmem248, Gm6598, Sbds, Tyw1, Caln1, A330070K13Rik, ENSMUSG00000104987, ENSMUSG00000104936, Gm7902, Castor2, Gm15627, Rcc1l, B230377A18Rik, Gtf2ird2, Gtf2i, Gtf2ird1, Gm42882, Clip2, Gm42884, Syna, Rfc2, Lat2, ENSMUSG00000072573, Eln,
ENSMUSG00000107318, Mettl27, Abhd11, Stx1a, Vps37d, Mlxipl, Gm43500, ENSMUSG00000106913, Fkbp6, Trim50, Nsun5, Gm42731, Ccl24, Por, Gm16061, Styxl1, Mdh2, Hspb1, Ssc4d, Zp3, Upk3b, Upk3bl, Rasa4, Polr2j, Lrwd1,
Alkbh4, Orai2, ENSMUSG00000086220, ENSMUSG00000092402, Col26a1, Ift22, Cldn15, Vgf, Trim56, Gm3054, ENSMUSG00000106466, Muc3a, Ache, Ufsp1, Srrt, Trip6, Gm43012, ENSMUSG00000106476, Pop7, 9130604C24Rik, ENSMUSG00000106237, Actl6b, Tfr2, Mospd3, Fbxo24,
ENSMUSG00000029720, Lrch4, Agfg2, Spacdr, Zkscan1, Zscan21, Zfp113, Cops6, Mir25, Mir106b, Mir93, Cnpy4, Taf6, Mblac1, ENSMUSG00000084469, Nxpe5, Lamtor4, Trappc14, 6330418K02Rik, Gpc2, Stag3, Gm43720, Pvrig, Zfp157, Zfp68,
Gm42815, A430033K04Rik, Foxl3, Prkar1b, Cox19, Gper1, Chlsn, Zfand2a, 4930500L23Rik, Micall2, Mir7037, Ints1, Tmem184a, Psmg3, Gm26938, Elfn1, Gm16122, Mrm2, Nudt1, Snx8, Eif3b, ENSMUSG00000105633, ENSMUSG00000105845, Lfng, Gm43703,
Amz1, Card11, ENSMUSG00000104683, Sdk1, ENSMUSG00000083382, ENSMUSG00000084934, Ap5z1, Radil, Papolb, Mmd2, ENSMUSG00000104978, Slc29a4, Tnrc18, ENSMUSG00000082308, ENSMUSG00000097559, Fbxl18, Rnf216, ENSMUSG00000090981, ENSMUSG00000104836, Gm7291, Rbakdn, Spdye4b, Rbak, Zfp12, BC030343,
Zfp853, Ints15, Gm42501, Zdhhc4, ENSMUSG00000089889, Grid2ip, Kdelr2, Gm20635, Cyth3, ENSMUSG00000097287, Eif2ak1, Aimp2, ENSMUSG00000079109, ENSMUSG00000075569, ENSMUSG00000091351, Lmtk2, Gm15708, Nptx2, Tmem130, Trrap, Gm23995, Smurf1, Arpc1a, Pdap1, Bud31,
Atp5mf, Zkscan14, Zkscan5, Zfp655, Rnf6, Cdk8, Gm15739, Wasf3, Gm8494, Gpr12, Gtf3a, Mtif3, Rps10-ps4, Pdx1, Plut, Flt3, Gm26597, ENSMUSG00000057157, ENSMUSG00000107037, Pomp, Slc46a3, Mtus2, Gm15721, Slc7a1, ENSMUSG00000087647,
Katnal1, Gm50627, Gm15409, ENSMUSG00000108207, Gm42791, 5930430L01Rik, Gm15408, Gm15411, Hmgb1, Gm42787, Gm42788, ENSMUSG00000092764, Alox5ap, ENSMUSG00000107317, ENSMUSG00000107271, Gm20488, Medag, Tex26, ENSMUSG00000106879, Wdr95, B3glct, Gm43450, Gm42558, ENSMUSG00000107262, Gm15933,
Brca2, N4bp2l1, N4bp2l2, Kl, Stard13, ENSMUSG00000107387, ENSMUSG00000097321, Vmn2r-ps26, Rfc3, Gm42642, Samd9l, Calcr, Tfpi2, Gng11, ENSMUSG00000098779, Col1a2, Gm43921, Sgce, Peg10, Pon3, Pon2, Pdk4, Dync1i1, Sem1, Gm44094,
Dlx6, Dlx6os1, ENSMUSG00000098326, Dlx5, Sdhaf3, Gm26774, Tac1, Asns, Rnps1-ps, Mios, Rpa3, Umad1, Gm45062, ENSMUSG00000107724, Ica1, Nxph1, Coxfa4, Phf14, Gm6578, Thsd7a, Tmem106b, Vwde, Tmem168, Samtor, Gpr85,
Foxp2, Mdfic, Gm4876, Cav2, Cav1, Met, Capza2, ENSMUSG00000098767, ENSMUSG00000098525, ENSMUSG00000086409, Gm42852, ENSMUSG00000098570, Wnt2, Asz1, Cftr, Cttnbp2, ENSMUSG00000071568, Lsm8, ENSMUSG00000106874, Kcnd2, Tspan12, Gm30270, Ing3, Cped1, Wnt16,
Ptprz1, Aass, Gm5989, Gm8950, Fezf1, Cadps2, Iqub, Ndufa5, Asb15, Lmod2, Wasl, Tmem229a, Gpr37, Pot1a, Grm8, ENSMUSG00000043340, Gm42547, Gcc1, Lrrc4, LOC118567373, Mir129-1, Lep, Rbm28, Prrt4, Impdh1,
Gm26021, Garin1b, ENSMUSG00000104796, Atp6v1f, Kcp, ENSMUSG00000097137, Smkr-ps, Rncr4, Ube2h, 1700095J07Rik, Zc3hc1, Klhdc10, 1700012C14Rik, Tmem209, Ssmem1, Cpa4, Cpa5, Cpa1, ENSMUSG00000086542, Mest, Klf14, ENSMUSG00000086922, Gm43800, Gm13844, Mkln1,
Mkln1os, Podxl, Gm43154, Plxna4, Chchd3, Gm1401, Exoc4, Gm13853, Slc35b4, Akr1b1, Akr1b10, Cyren, Wdr91, Stra8, Slc23a4, Stmp1, Slc13a4, Mtpn, Chrm2, 9330158H04Rik, Ptn, Dgki, Creb3l2, ENSMUSG00000107035, ENSMUSG00000080242,
Tmem213, Atp6v0a4, ENSMUSG00000107026, Zc3hav1, Ubn2, Klrg2, Clec2l, Tbxas1, Kdm7a, Gm49041, Slc37a3, Ndufb2, Gm16272, Mrps33, ENSMUSG00000106827, Tmem178b, Agk, Dennd11, Ssbp1, Trbj2-1, Trbj2-2, Trbj2-3, Trbj2-4, Trbj2-5, Trbj2-7,
Trbj2-6, Ephb6, Trpv6, Tmem139, Casp2, Clcn1, Fam131b, Gm44284, Epha1, Gm44470, Or10ac1, Tcaf2, Arhgef5, Gm44731, Nobox, Tpk1, Cntnap2, Gm43879, Gm6352, Pdia4, Zfp786, Zfp398, Zfp783, Zfp956, Gm6443,
Zfp777, ENSMUSG00000092928, Zfp746, Krabd3, Gm16630, Zfp467, Zfp862-ps, Atp6v0e2, 1700026J14Rik, Repin1, Gm44965, AI854703, Gimap8, ENSMUSG00000108117, Gimap9, Gimap5, ENSMUSG00000107574, Tmem176a, Tmem176b, Gpnmb, ENSMUSG00000107727, Npy, Pals2, Gsdme, Cycs,
5430402O13Rik, Gm44109, Mir148a, Gm6559, ENSMUSG00000108236, Snx10, Hoxa2, Hoxaas2, Gm15050, ENSMUSG00000085696, 5730596B20Rik, Gm29430, Hoxa4, Hoxa5, Hoxa7, Hoxa9, Mir196b, Hoxa11, ENSMUSG00000086427, ENSMUSG00000098435, ENSMUSG00000098717, Evx1, Evx1os, Gm15054, Gm44028,
Gm24355, Tax1bp1, Gm43966, Tril, Gm16499, ENSMUSG00000108081, Znrf2, Nod1, Gars1, Crhr2, Mindy4, Aqp1, 6430584L05Rik, Adcyap1r1, Itprid1, Pde1c, Gm22493, Lsm5, Nt5c3, Vmn1r4, Ppm1k, Herc6, Vopp1, ENSMUSG00000093560, Abcg2,
Nap1l5, Gprin3, Snca, Atoh1, Smarcad1, ENSMUSG00000107968, Qrfprl, Gm18913, Ndnf, ENSMUSG00000082115, Prdm5, ENSMUSG00000085689, Mad2l1, ENSMUSG00000107710, Gm6794, Gm36816, Gm25260, ENSMUSG00000047905, Serbp1, Il12rb2, Gm42889, Tacstd2, ENSMUSG00000106331, Rprl1, Gm42606,
Igkv12-38, Eif2ak3, Foxi3, Gm43906, Thnsl2, Gm1070, Cd8b1, Smyd1, Rmnd5a, Rnf103, Chmp3, ENSMUSG00000107406, ENSMUSG00000108772, ENSMUSG00000108496, Reep1, Immt, Gm44771, Polr1a, Ptcd3, Gm19078, St3gal5, ENSMUSG00000108371, Atoh8, Sftpb, Usp39,
0610030E20Rik, Gm45051, Tmem150a, Rnf181, Vamp5, Vamp8, Ggcx, Mat2a, Particl, Capg, Retsat, Elmod3, Tgoln1, Gm37969, Gm37736, Tcf7l1, Gm26640, ENSMUSG00000107546, Suclg1, ENSMUSG00000080824, Rnf26rt, Lrrtm1, Ctnna2, Gm5576, 1700009C05Rik,
Mrpl19, Gm44202, Gm20383, Eva1a, Gm15864, Tacr1, Pole4, Hk2, Gm32591, 2310069B03Rik, Sema4f, M1ap, Loxl3, Dok1, Mir7040, Tlx2, Pcgf1, ENSMUSG00000079511, Ccdc142, Mrpl53, ENSMUSG00000087578, Wbp1, Gm44287, Rtkn, 1700003E16Rik,
Wdr54, Dctn1, Slc4a5, Mthfd2, Gm43890, Mir6374, B230319C09Rik, Dguok, Actg2, Stambp, ENSMUSG00000088031, Clec4f, ENSMUSG00000099263, ENSMUSG00000098591, Vax2os, Vax2, ENSMUSG00000098848, Ankrd53, 1700124L16Rik, Tex261, Nagk, Paip2b, Gm5312, Zfp638, Gm44127,
Cyp26b1, Exoc6b, ENSMUSG00000081669, Gm43957, Gm5878, Spr, Spr-ps1, Emx1, Sfxn5, Rab11fip5, Noto, Smyd5, Fbxo41, Egr4, ENSMUSG00000040078, Nat8f4, Tprkb, Nat8f1, Dusp11, 4930553P18Rik, Figla, Gm44089, Snrpg, Pcyox1, Tia1,
C87436, A430078I02Rik, ENSMUSG00000101655, Gm28720, Aak1, 2610306M01Rik, Nfu1, Gfpt1, Antxr1, Gm44414, Prokr1, ENSMUSG00000108118, Aplf, E230015B07Rik, Efcc1, Gm44210, ENSMUSG00000108120, ENSMUSG00000108042, Isy1, Cnbp, ENSMUSG00000107798, Copg1, H1f10, Gm5577, ENSMUSG00000106591,
Gm44187, Rab7, Gata2, Gm44388, Dnajb8, Ruvbl1, Sec61a1, Gm44430, Kbtbd12, Gm44001, Podxl2, Mcm2, Plxna1, Chchd6, Gm20426, Chst13, Cfap100, Klf15, Gm45901, Aldh1l1, ENSMUSG00000093052, Gm44123, Gm25185, ENSMUSG00000099662, Nup210,
Hdac11, Gm14573, Gm44002, Fbln2, Wnt7a, ENSMUSG00000108804, Tmem43, Chchd4, Gm45218, Slc6a6, ENSMUSG00000108574, Grip2, Ccdc174, Gm44712, Fgd5, Mrps25, Rbsn, Trh, Prickle2, Gm15737, Slc25a26, 4930511E03Rik, Kbtbd8, ENSMUSG00000085413, Tafa1,
Tafa4, Tmf1, Arl6ip5, Frmd4b, Gm25852, Gm44102, Mitf, Mdfic2, Foxp1, ENSMUSG00000105902, ENSMUSG00000088699, Prok2, Gm26748, ENSMUSG00000084319, ENSMUSG00000107558, Shq1, Gxylt2, Ppp4r2, ENSMUSG00000097834, ENSMUSG00000108076, Chl1, Cntn4, Gm15631, Trnt1, Crbn,
Lrrn1, Rpl36-ps12, Sumf1, ENSMUSG00000098674, Gm16433, Gm38167, Bhlhe40, 0610040F04Rik, Arl8b, Grm7, Gm20387, Lmcd1, Cav3, Oxtr, Srgap3, Gm44081, Cpne9, Ttll3, Rpusd3, Jagn1, Il17rc, Prrt3, Emc3, Fancd2, Brk1,
ENSMUSG00000097671, Irak2, Sec13, Atp2b2, Gm43911, Gm43932, Slc6a11, Slc6a1, Atg7, ENSMUSG00000107411, Gm44332, Gm53039, Tamm41, Syn2, ENSMUSG00000097486, Timp4, Tsen2, Mkrn2, Gm44157, Tmem40, Cand2, Mir7660, Rpl32, Snora7a, Gm44206,
Mbd4, Ift122, Rho, ENSMUSG00000082474, Washc2, 9530062K07Rik, Gm23527, Alox5, Or6d12, Eif4a3l2, Zfp422, Depp1, Tmem72, Gm22882, Cxcl12, Zfp239, ENSMUSG00000082791, Csgalnact2, Ret, ENSMUSG00000107933, Bms1, Zfp248, Zfp9, Ankrd26, Cacna1c,
Dcp1b, Lrtm2, Adipor2, Wnt5b, Gm44317, Il17ra, Hdhd5, 1700072O05Rik, Gm44124, Cecr2, Atp6v1e1, Bcl2l13, Bid, Gm43916, Gm43915, Gm4651, ENSMUSG00000108096, Pex26, Tuba8, Gm15856, Usp18, Slc6a12, Iqsec3, Gm43933, A2m,
ENSMUSG00000108090, M6pr, Phc1, Rps27a-ps3, Aicda, Gdf3, Gm10420, Gm5112, Foxj2, Gm26826, Necap1, Clstn3, C1rl, Lpcat3, Phb2, Emg1, Mir200c, Mir141, Gm29008, Grcc10, Rnu7, Gnb3, P3h3, ENSMUSG00000107578, Cops7a,
Pianp, Lpar5, Chd4, Gm23751, Nop2, Iffo1, Ncapd2, ENSMUSG00000030337, Cd27, 4930417O13Rik, Tuba3a, Scnn1a, Tnfrsf1a, ENSMUSG00000101191, Vwf, Ano2, Gm16303, Ntf3, Kcna5, Kcna1, Gm26673, Kcna6, Dyrk4, Gm17808, Fgf6,
Tigar, Ccnd2, Gm4968, Gm38404, Parp11, Cracr2a, Gm42738, Gm42811, Tspan11, ENSMUSG00000076327, Tspan9, 9330102E08Rik, Gm18609, Tead4, Gm44190, Tulp3, Gm26770, Foxm1, Rhno1, Nrip2, Gm15862, Itfg2, ENSMUSG00000107946, ENSMUSG00000079223, Gm44000,
2310001H17Rik, Gm47861, Gabarapl1, ENSMUSG00000097675, Magohb, Gm44958, Ybx3, Gm18688, Prb3-ps, Gm43968, ENSMUSG00000107771, Gm44448, Mansc1, Borcs5, Gpr19, 2810454H06Rik, Lockd, Gm29803, Gm22881, Hebp1, Fam234b, Pbp2, Gm36582, ENSMUSG00000065187, Gm14329,
Grin2b, Gm26653, Eif4a3l1, Gm15476, Ube2q2l, Gm6728, ENSMUSG00000071141, Gm44131, Atf7ip, Gm44140, Gucy2c, H4c16, Gm43969, H2aj, ENSMUSG00000105415, Wbp11, BC049715, Mgp, ENSMUSG00000107567, Rerg, Ptpro, Eps8, Strap, Dera, Mgst1,
Gm44013, Gm43925, Pde3a, ENSMUSG00000100707, Recql, Golt1b, Ldhb, Abcc9, Cmas, St8sia1, ENSMUSG00000107839, Gm44306, Gm44068, Sox5, Bcat1, Gm26666, Irag2, Etfrf1, Dnai7, Kras, Gm15706, ENSMUSG00000087277, Gm44428, ENSMUSG00000083962, Gm23498,
Tuba3b, Rassf8, ENSMUSG00000085658, Gm43909, Sspn, Gm44087, Itpr2, Fgfr1op2, Ints13, Tm7sf3, Med21, Stk38l, Bmal2, Ppfibp1, Mrps35, Klhl42, Gm7571, Pthlh, Ccdc91, ENSMUSG00000072660, Far2, ENSMUSG00000086777, Ergic2, 4732416N19Rik, ENSMUSG00000063171,
Gm44022, Tmtc1, Ipo8, 2610017A05Rik, Dennd5b, Amn1, Resf1, ENSMUSG00000084083, ENSMUSG00000081126, ENSMUSG00000081335, Bicd1, ENSMUSG00000082072, Gm21814, Gm3375, Gm20553, Myadm, Prkcg, Cacng7, ENSMUSG00000107620, Cacng8, Mir935, Cacng6, 3300002P13Rik, Gm44920, Ndufa3,
Tfpt, Cnot3, Mir3572, Leng1, Gm15929, Tmc4, ENSMUSG00000082093, Lair1, Ttyh1, 9430041J12Rik, Leng8, D030047H15Rik, Leng9, Cdc42ep5, ENSMUSG00000108761, Rdh13, Eps8l1, Gm15494, Tnnt1, Tnni3, Syt5, ENSMUSG00000108392, Gm18973, Ppp6r1, Gm44878,
Hspbp1, Brsk1, Tmem150b, Kmt5c, Cox6b2, Tmem238, Ube2s, Shisa7, Isoc2a, Gm36210, Gm5320, Zfp628, Zfp865, Zfp580, Ccdc106, Gm15510, Gm45133, Epn1, Rasl2-9, Gm20399, Gm36371, Zfp444, Galp, Zfp583, ENSMUSG00000109080,
Zfp582, Gm16307, Smim17, Or2bd2, Or10am5, Peg3, Usp29, ENSMUSG00000098657, Zim3, Zfp264, ENSMUSG00000109177, Zfp954, Gm44697, Zfp418, ENSMUSG00000098900, ENSMUSG00000110105, Clcn4, Mir5620, Gm39481, Gm45364, Zfp551, ENSMUSG00000082872, Gm4247, Zfp329, Zfp110,
Zfp128, Zscan22, Rps5, Rnf225, Zfp324, Slc27a5, Zbtb45, Mzf1, Lig1, Zswim9, Sult2a4, Rpap3-ps1, Sult2a7, Crx, Selenow, Snord23, Nop53, ENSMUSG00000093249, Ehd2, ENSMUSG00000109984, Bicra, Zfp541, Kptn, Slc8a2, Meis3,
C5ar2, Bbc3, Sae1, Zc3h4, Gm45510, Tmem160, Npas1, Gm29442, Ceacam15, Ap2s1, Slc1a5, Prkd2, Gng8, ENSMUSG00000108671, Ptgir, Calm3, Pnma8c, ENSMUSG00000108807, Psg16, ENSMUSG00000108906, ENSMUSG00000109355, Pglyrp1, Ccdc61, Nova2, Mypop,
ENSMUSG00000074355, Rsph6a, Dmwd, Dmpk, Gipr, Ppm1n, Fosb, Polr1g, Ppp1r13l, Mir343, Ckm, A930016O22Rik, Exoc3l2, Clasrp, Clptm1, Apoc2, Apoc1, Tomm40, Lncob1, Nectin2, Bcam, Gm26600, Gm16175, Gm19345, Gm44660,
Pvr, ENSMUSG00000090075, Igsf23, Gm44651, Ceacam20, ENSMUSG00000109325, ENSMUSG00000109182, Gm44576, Gm36694, Gm44943, Zfp112, Zfp235, Zfp114, Zfp111, Zfp109, Zfp108, Zfp93, Zfp61, Zfp94, Tescl, Lypd5, Kcnn4, Smg9, Irgc, ENSMUSG00000108360,
Pinlyp, Ethe1, Zfp575, Phldb3, Lypd3, Tex101, Cd177, Dmrtc2, Lypd4, Rps19, Arhgef1, Erfl, Gm44970, Atp1a3, Grik5, Mir6537, Pou2f2, Gsk3a, Erf, Tmem145, Megf8, ENSMUSG00000108518, ENSMUSG00000108503, ENSMUSG00000108304, Erich4,
B3gnt8, Tmem91, Tgfb1, Axl, Cyp2s1, Gm46015, ENSMUSG00000101800, ENSMUSG00000086868, Rab4b, Snrpa, Actmap, Coq8b, Gm44641, Shkbp1, Gm44924, Sptbn4, Blvrb, Sertad1, Prx, ENSMUSG00000087371, Akt2, Ttc9b, Zfp607b, Zfp59, Zfp607a,
ENSMUSG00000108314, Zfp974, Zfp780b, Zfp850, Psmc4, Fcgbp, Fbl, ENSMUSG00000109015, Gm18672, Selenov, Dll3, Timm50, Lrfn1, Gm6518, 1700028B04Rik, Nccrp1, Pak4, Gm44618, Mrps12, Sars2, Ccer2, Sirt2, Nfkbib, ENSMUSG00000109307, Gm26604,
Ryr1, Rasgrp4, Ggn, Spred3, Kcnk6, Spint2, Dpf1, Sipa1l3, Catsperg2, Zfp30, Zfp790, ENSMUSG00000083669, Zfp14, Zfp82, Gm44872, Gm26920, Zfp566, Zfp260, Zfp382, Zfp146, Gm5113, Tbcb, Polr2i, Clip3, Alkbh6,
Syne4, E130208F15Rik, Gm25259, Lrfn3, Tyrobp, Nfkbid, Nphs1, Kirrel2, Nphs1os, Prodh2, Zbtb32, Etv2, Rbm42, Haus5, Gm21982, 2200002J24Rik, Atp4a, Tmem147, Tmem147os, Dmkn, Ffar3, Ffar1, Gm29439, Mag, Fxyd1,
Lgi4, Fxyd3, Hpn, Gm10640, ENSMUSG00000104113, Pdcd2l, Gpi1, Gm12758, ENSMUSG00000086526, Gm12774, Lsm14a, ENSMUSG00000086184, ENSMUSG00000108732, Gm12781, Pepd, Cebpa, Gm45091, Slc7a10, Gm24505, Wdr88, Gm44636, Gpatch1, Cep89, Faap24, Tdrd12,
Gm38285, Tshz3, Gm37452, Gm44806, Zfp536, Gm30684, Gm22203, 1600014C10Rik, ENSMUSG00000108332, Pop4, Gm28453, Zfp939, ENSMUSG00000046372, Zfp619, Gm44573, Gm28307, Vstm2b, A230077H06Rik, Topbp1-ps2, ENSMUSG00000101449, 2610021A01Rik, Zfp788, Gm6872, Gm7224, Zfp141,
Zfp977, ENSMUSG00000092238, ENSMUSG00000092191, Zfp936, Zfp715, Gm44540, ENSMUSG00000093639, Gm38999, Lim2, Iglon5, Zfp719, Zfp819, Klk13, Klk12, Klk11, Klk10, Klk9, Klk8, 2310002F09Rik, Klk6, Klk5, Klk2-ps, ENSMUSG00000088439, Gm23991, ENSMUSG00000095472,
Acp4, Gm18905, Gm18307, Shank1, 1700008O03Rik, Syt3, Lrrc4b, Gm44646, Mybpc2, Pold1, Nr1h2, Napsa, Kcnc3, ENSMUSG00000109491, Gm18256, Myh14, Izumo2, Vrk3, Zfp473, ENSMUSG00000109227, Akt1s1, Mir707, Pnkp, Ptov1, Med25,
ENSMUSG00000109198, Ap2a1, Tsks, ENSMUSG00000109111, Gm15545, Prmt1, Irf3, Bcl2l12, Scaf1, Prr12, Mir150, ENSMUSG00000110279, Snord35b, Rps11, Rpl13a, Gm45713, Flt3l, Pth2, Kash5, Ppfia3, Mtag2, Lin7b, Snrnp70, Lhb, Gys1,
Ftl1, ENSMUSG00000110350, Dhdh, Nucb1, Tulp2, Gm45564, Fgf21, Fut1, Gm45437, Fut2, Fut2b, Ca11, Sphk2, Rpl18, Spaca4, ENSMUSG00000003271, ENSMUSG00000109602, Lmtk3, Cyth2, Gm45444, Kcnj14, Kdelr1, Tmem143, Syngr4, Gm45442,
Nomo1, Kcnj11, Abcc8, Ush1c, ENSMUSG00000109962, Myod1, Kcnc1, Tph1, Saal1, Ldha, ENSMUSG00000109637, Misfadt, Spty2d1, Gm32031, Mir7056, Ptpn5, Gm18351, Zdhhc13, Nav2, ENSMUSG00000108950, Dbx1, Prmt3, Slc6a5, Nell1, Ano5,
Slc17a6, Fancf, Gas2, Svip, Luzp2, Herc2, Gm34121, Gabrg3, Gm9962, Gabra5, Gabrb3, ENSMUSG00000109475, Gm44852, Atp10a, Gm6226, Gm44743, ENSMUSG00000096913, Gm44831, Gm22373, Gm38393, Snrpn, Snurf, Gm7367, Gm44644, Magel2,
Mkrn3, Peg12, Chrna7, Otud7a, 4930554H23Rik, Gm27252, E030018B13Rik, Gm32633, ENSMUSG00000108620, Trpm1, Gm44722, Gm44719, Gm44765, Mtmr10, Gm45212, Fan1, Mphosph10, Mcee, Apba2, Nsmce3, Entrep2, BC046251, ENSMUSG00000086232, 1810008I18Rik, Selenos,
Gm45081, Chsy1, Gm26827, Gm44752, Lrrk1, Aldh1a3, ENSMUSG00000109039, Gm44610, Asb7, Lins1, ENSMUSG00000108846, Adamts17, Gm17909, Lysmd4, 1700112J16Rik, ENSMUSG00000109329, ENSMUSG00000109342, Lrrc28, Synm, Gm45102, ENSMUSG00000109464, Gm39027, Pgpep1l, Fam169b, ENSMUSG00000086628,
Gm16158, Gm44887, Arrdc4, 4930402F11Rik, Gm29327, Gm29683, Gm44946, Nr2f2, Gm29295, Gm44688, Mctp2, Gm37620, Gm28745, Rgma, A730056A06Rik, Gm44758, Chaserr, Gm4971, Fam174b, ENSMUSG00000091890, Gm10619, ENSMUSG00000108448, St8sia2, Slco3a1, Sv2b,
1500012K07Rik, Akap13, AU020206, Klhl25, Agbl1, ENSMUSG00000059146, ENSMUSG00000052629, Mrps11, Mrpl46, Det1, ENSMUSG00000108791, Mir7-2, Isg20, Acan, Gm26633, Hapln3, ENSMUSG00000108460, Rlbp1, Fanci, Mir9-3hg, Mir9-3, ENSMUSG00000108616, Gm45168, Gm45169, Rhcg,
Ticrr, LOC118567517, Kif7, Pex11a, Wdr93, Mesp1, Anpep, Ap3s2, ENSMUSG00000097699, Gm44950, Arpin, Gm44949, Idh2, Sema4b, ENSMUSG00000082954, Ttll13, Vps33b, Unc45a, Hddc3, Fes, Gm15544, ENSMUSG00000091989, Blm, Gm15880, Crtc3,
Iqgap1, Wdr73, Nmb, Sec11a, Pde8a, Rps17, Ap3b2, 2900076A07Rik, Whamm, Homer2, Ramac, 3110040N11Rik, Gm45845, Gm45016, Tm6sf1, Hdgfl3, Bnc1, ENSMUSG00000052779, Gm20744, Gm32850, Gm45056, Sh3gl3, Gm45089, Adamtsl3, Efl1,
Saxo2, ENSMUSG00000084462, 4933406J10Rik, ENSMUSG00000030636, Mex3b, Gm22934, Stard5, Gm16638, ENSMUSG00000109290, ENSMUSG00000063902, Cemip, ENSMUSG00000097016, Arnt2, Ctxnd1, ENSMUSG00000092429, ENSMUSG00000092425, Vmn2r69, Folh1, Nox4, Grm5, Ctsc, Rab38, Tmem135, Gm44995, ENSMUSG00000030623,
Prss23, Me3, ENSMUSG00000092071, Ccdc81, Hikeshi, Gm45223, Ccdc89, Crebzf, Ccdc90b, Ankrd42, Gm37008, Rab30, ENSMUSG00000074024, Fam181b, ENSMUSG00000054061, Gm15501, Gm8309, ENSMUSG00000108628, Tenm4, Usp35, Kctd21, Alg8, Ndufc2, Thrsp, Kctd14,
ENSMUSG00000108405, Gm45186, Clns1a, Rsf1os2, Gdpd4, Myo7a, Omp, Tsku, Gucy2d, ENSMUSG00000108764, Lrrc32, Emsy, Gm44934, Wnt11, Gm45187, Gm23479, Gm33882, Uvrag, Gm45185, Dgat2, Mogat2, Gm18943, Map6, Gm45591, Gdpd5,
Rps3, Snord15a, Arrb1, Gm44914, ENSMUSG00000097974, Gm25409, Or2at4, Or2at1, Neu3, Xrra1, Spcs2, Gm18959, Chrdl2, Lipt2, Kcne3, P4ha3, Ppme1, C2cd3, Gm8463, Mrpl48, Rab6a, Plekhb1, Fam168a, Relt, P2ry6,
P2ry2, Gm45070, ENSMUSG00000109171, ENSMUSG00000083121, Gm47324, ENSMUSG00000110239, ENSMUSG00000110195, Mir139, Clpb, Anapc15, Lamtor1, Tomt, Xntrpc, Rnf121, Xndc1, Art5, Gm57190, Rrm1, Or55b10, Or51r1, Trim68, Or51b4, ENSMUSG00000083854, Or51i2, Gm8667,
Trim12c, ENSMUSG00000082154, Or52n4, ENSMUSG00000086229, Cnga4, Cckbr, Apbb1, Arfip2, ENSMUSG00000089847, Gm45799, Dnhd1, ENSMUSG00000086414, Dchs1, Rbmxl2, Syt9, Gm9449, Gm18944, Eif3f, Ric3, ENSMUSG00000109107, Stk33, 1700095J03Rik, Rpl27a, Snora3, Dennd2b,
Akip1, BC051019, Tmem9b, 4930431P19Rik, Nrip3, Tmem41b, Gm23100, Ipo7, Gm45515, Gm9132, Adm, ENSMUSG00000099803, Ampd3, B430319F04Rik, ENSMUSG00000106468, Rnf141, Irag1, Ctr9, Eif4g2, Dkk3, Mical2, ENSMUSG00000085049, Gm45473, ENSMUSG00000110207, Gm45355,
Btbd10, ENSMUSG00000109968, ENSMUSG00000073862, Spon1, Gm45615, Copb1, Psma1, Cyp2r1, Calca, Insc, Rps4l-ps, ENSMUSG00000030664, Sox6, Snord14a, Rps13, Gm44777, Nucb2, Xylt1, Rps15a, Arl6ip1, Syt17, Coq7, Tmc7, Gm45236, Ccp110,
Vps35l, ENSMUSG00000108979, Gprc5b, Gpr139, Thumpd1, Gm44866, ENSMUSG00000109404, Lyrm1, Dcun1d3, Ldaf1, ENSMUSG00000109445, Zp2, Crym, Abca14, Gm9165, E130201H02Rik, Uqcrc2, Gm45112, Sdr42e2, Eef2k, Polr3e, ENSMUSG00000058050, Otoa, Hs3st2, ENSMUSG00000108351,
ENSMUSG00000053081, Usp31, Scnn1g, Scnn1b, Cog7, Gm44987, Gga2, Ubfd1, Ears2, Dctn5, Palb2, Plk1, ENSMUSG00000086942, Prkcb, Cacng3, Gm45847, Gm45846, Slc5a11, Zkscan2, Hs3st4, Gm27040, 4930571K23Rik, Kdm8, Gm4973, Il4ra,
Il21r, Gsg1l, Gm17137, 1700123J17Rik, Sbk1, Lat, Nfatc2ip, Gm45141, Cd19, Sh2b1, Eif3c, Gm25579, Cln3, Il27, Nupr1, Coro1a, ENSMUSG00000108357, ENSMUSG00000108382, Gm44855, Gdpd3, Ppp4c, Aldoa, Gm57854, Doc2a, Ino80e,
Hirip3, Taok2, Tmem219, Kctd13, Asphd1, Sez6l2, Mvp, Zg16, Gm18561, Cd2bp2, Dctpp1, Sephs2, Gm44729, ENSMUSG00000090460, Zfp747, Zfp747l1, Zfp764l1, ENSMUSG00000074184, Zfp764, Zfp689, B130055M24Rik, Gm45110, Prr14, Mir7060, ENSMUSG00000105918,
Srcap, 1700008J07Rik, Phkg2, Gm28198, Rnf40, Cfap119, ENSMUSG00000099579, Zfp629, Ctf1, Ctf2, Gm49388, Hsd3b7, Stx1b, Zfp668, Prss53, Bckdk, Kat8, Prss8, Pycard, Gm45205, Trim72, ENSMUSG00000087530, ENSMUSG00000108729, Cox6a2, Armc5,
Zfp696, Tgfb1i1, Mir3103, Rgs10, Tial1, Gm32816, Bag3, Gm45121, Gm43580, Gm44674, Mcmbp, Sec23ip, Gm44672, ENSMUSG00000108540, Plpp4, Wdr11, ENSMUSG00000082988, Gm45719, Ate1, Nsmce4a, ENSMUSG00000109104, 2310057M21Rik, Acadsb, Ikzf5, Hmx3,
Hmx2, Bub3, Gpr26, Cpxm2, Gm15677, Gm16764, Nkx1-2, Lhpp, Gm15582, Eef1akmt2, Ctbp2, Edrf1, Mmp21, Uros, Bccip, ENSMUSG00000081431, ENSMUSG00000109635, Dhx32, Fank1, ENSMUSG00000093032, Adam12, Gm9333, Insyn2a, ENSMUSG00000073803, Foxi2
